U-14624
Homo sapiens, Probes & Drugs

Targets (28):
- TGR: biochemical pActivity 4.95
- FBXO3 (F-box protein 3): biochemical pActivity 6.2
- CYP2D6 (cytochrome P450 family 2 subfamily D member 6 (gene/pseudogene)): biochemical pActivity 4.5
- MAPK1 (mitogen-activated protein kinase 1): biochemical pActivity 4.9
- CYP1A2 (cytochrome P450 family 1 subfamily A member 2): biochemical pActivity 6.1
- CYP2C19 (cytochrome P450 family 2 subfamily C member 19): biochemical pActivity 5.0
- HTT (huntingtin): biochemical pActivity 5.3
- PKM (pyruvate kinase M1/2): biochemical pActivity 4.6
- PMP22 (peripheral myelin protein 22): biochemical pActivity 4.42
- NFKB1 (nuclear factor kappa B subunit 1): biochemical pActivity 6.95
- KMT2A (lysine methyltransferase 2A): biochemical pActivity 4.5
- ALDH1A1 (aldehyde dehydrogenase 1 family member A1): biochemical pActivity 4.4
- GAA (alpha glucosidase): biochemical pActivity 4.85
- HSD17B10 (hydroxysteroid 17-beta dehydrogenase 10): biochemical pActivity 4.8
- SMN1 (survival of motor neuron 1, telomeric): biochemical pActivity 4.9
- MTOR (mechanistic target of rapamycin kinase): cellular pActivity 4.78
- MEN1 (menin 1): biochemical pActivity 4.5
- RAB9A (RAB9A, member RAS oncogene family): biochemical pActivity 5.52
- CYP3A4 (cytochrome P450 family 3 subfamily A member 4): biochemical pActivity 4.8
- LEF: biochemical pActivity 4.9
- FFP: biochemical pActivity 4.75
- BLM (BLM RecQ like helicase): biochemical pActivity 8.46
- NPC1 (NPC intracellular cholesterol transporter 1): biochemical pActivity 5.64
- LMNA (lamin A/C): biochemical pActivity 5.38
- CYP2C9 (cytochrome P450 family 2 subfamily C member 9): biochemical pActivity 4.7
- PHKA2 (phosphorylase kinase regulatory subunit alpha 2): biochemical pActivity 4.9
- NPSR1 (neuropeptide S receptor 1): biochemical pActivity 6.3
- THPO (thrombopoietin): biochemical pActivity 4.7
